Cystadenoma
Homo sapiens, Enrichr library DisGeNET

Set type: genes associated with a disease
Resource: https://www.disgenet.org

Genes (50):
- AGTR1 (angiotensin II receptor type 1)
- AKIRIN2 (akirin 2)
- APC (APC regulator of Wnt signaling pathway)
- BRAF (B-Raf proto-oncogene, serine/threonine kinase)
- BRCA1 (BRCA1 DNA repair associated)
- CDKN2A (cyclin dependent kinase inhibitor 2A)
- CHEK2 (checkpoint kinase 2)
- CHST3 (carbohydrate sulfotransferase 3)
- CLU (clusterin)
- CTU1 (cytosolic thiouridylase subunit 1)
- DIRAS3 (DIRAS family GTPase 3)
- DOCK1 (dedicator of cytokinesis 1)
- DUSP1 (dual specificity phosphatase 1)
- ERBB2 (erb-b2 receptor tyrosine kinase 2)
- ERBB3 (erb-b2 receptor tyrosine kinase 3)
- EZH2 (enhancer of zeste 2 polycomb repressive complex 2 subunit)
- FGF7 (fibroblast growth factor 7)
- GOLPH3 (golgi phosphoprotein 3)
- HIF1A (hypoxia inducible factor 1 subunit alpha)
- KRAS (KRas proto-oncogene, GTPase)
- LNPEP (leucyl and cystinyl aminopeptidase)
- MIB1 (MIB E3 ubiquitin protein ligase 1)
- MKI67 (marker of proliferation Ki-67)
- MUC2 (mucin 2, oligomeric mucus/gel-forming)
- MYOD1 (myogenic differentiation 1)
- PARP1 (poly(ADP-ribose) polymerase 1)
- PIK3CA (phosphatidylinositol-4,5-bisphosphate 3-kinase catalytic subunit alpha)
- PIK3CB (phosphatidylinositol-4,5-bisphosphate 3-kinase catalytic subunit beta)
- PIK3CD (phosphatidylinositol-4,5-bisphosphate 3-kinase catalytic subunit delta)
- PIK3CG (phosphatidylinositol-4,5-bisphosphate 3-kinase catalytic subunit gamma)
- PLK1 (polo like kinase 1)
- PLK3 (polo like kinase 3)
- POU5F1 (POU class 5 homeobox 1)
- PSEN2 (presenilin 2)
- PTEN (phosphatase and tensin homolog)
- RARB (retinoic acid receptor beta)
- RASSF1 (Ras association domain family member 1)
- SCGB2A1 (secretoglobin family 2A member 1)
- SFTPC (surfactant protein C)
- SIX2 (SIX homeobox 2)
- SLPI (secretory leukocyte peptidase inhibitor)
- TAS2R64P (taste 2 receptor member 64, pseudogene)
- TFF1 (trefoil factor 1)
- TNFRSF10C (TNF receptor superfamily member 10c)
- TP53 (tumor protein p53)
- TSC2 (TSC complex subunit 2)
- TWSG1 (twisted gastrulation BMP signaling modulator 1)
- VEGFA (vascular endothelial growth factor A)
- VHL (von Hippel-Lindau tumor suppressor)
- ZBTB7A (zinc finger and BTB domain containing 7A)
